# RNA polymerase II C-terminal domain binding

Organism: Macaca mulatta
Source: Gene Ontology annotations
Aspect: molecular function
Evidence codes: IBA biological aspect of ancestor; IEA electronic annotation

Binding to the C-terminal domain (CTD) of the largest subunit of RNA polymerase II. The CTD is comprised of repeats of a heptapeptide with the consensus sequence YSPTSPS. The number of repeats varies with the species and a minimum number of repeats is required for RNAP II function.

Genes annotated directly (1):
- SCAF1 (SR-related CTD associated factor 1): enables, IBA; IEA

Genes annotated directly: enables, IEA (5):
HNRNPU PCIF1 RPRD1A RPRD1B RPRD2

Further genes annotated to more specific terms (4):
SCAF8, LEO1, RTF1, SCAF4

Identifier: GO:0099122
Synonyms: RNAP II C-terminal binding
Parent terms: is a RNA polymerase II complex binding
Child terms with annotated genes: RNA polymerase II C-terminal domain phosphoserine binding (5)
